Organism: Homo sapiens
Source: DisGeNET, curated associations
Class: Disease or Syndrome

Associated genes (6):
- PTH (parathyroid hormone): score 0.40; CTD; 1 papers
- TGFB1 (transforming growth factor beta 1): score 0.39; CTD; 1 papers
- TNF (tumor necrosis factor): score 0.38; CTD; 1 papers
- IL6 (interleukin 6): score 0.34; CTD; 1 papers
- IL1B (interleukin 1 beta): score 0.33; CTD; 1 papers
- CAT (catalase): score 0.30; CTD; 1 papers

Disease: Osteoporosis, Postmenopausal
UMLS: C0029458
